Set: Ganglioside GT1c (d18:1/20:0)
Species: Homo sapiens
Database: Harmonizome dataset HMDB Metabolites of Enzymes
Link: http://www.hmdb.ca/metabolites/HMDB12013
Set type: metabolite
Association: protein-metabolite associations by manual literature curation
Measurement: association by literature curation

Genes (39):
- B3GALT5 (beta-1,3-galactosyltransferase 5)
- B3GNT5 (UDP-GlcNAc:betaGal beta-1,3-N-acetylglucosaminyltransferase 5)
- CD1A (CD1a molecule)
- CD1B (CD1b molecule)
- CD1C (CD1c molecule)
- CD1D (CD1d molecule)
- CD1E (CD1e molecule)
- CPTP (ceramide-1-phosphate transfer protein)
- GBA2 (glucosylceramidase beta 2)
- GBGT1 (globoside alpha-1,3-N-acetylgalactosaminyltransferase 1 (FORS blood group))
- GLTP (glycolipid transfer protein)
- GLTPD2 (glycolipid transfer protein domain containing 2)
- GM2A (ganglioside GM2 activator)
- GPAA1 (glycosylphosphatidylinositol anchor attachment 1)
- LBP (lipopolysaccharide binding protein)
- NPC2 (NPC intracellular cholesterol transporter 2)
- PIGA (phosphatidylinositol glycan anchor biosynthesis class A)
- PIGB (phosphatidylinositol glycan anchor biosynthesis class B)
- PIGC (phosphatidylinositol glycan anchor biosynthesis class C)
- PIGF (phosphatidylinositol glycan anchor biosynthesis class F)
- PIGG (phosphatidylinositol glycan anchor biosynthesis class G (EMM blood group))
- PIGH (phosphatidylinositol glycan anchor biosynthesis class H)
- PIGK (phosphatidylinositol glycan anchor biosynthesis class K)
- PIGL (phosphatidylinositol glycan anchor biosynthesis class L)
- PIGM (phosphatidylinositol glycan anchor biosynthesis class M)
- PIGN (phosphatidylinositol glycan anchor biosynthesis class N)
- PIGO (phosphatidylinositol glycan anchor biosynthesis class O)
- PIGP (phosphatidylinositol glycan anchor biosynthesis class P)
- PIGQ (phosphatidylinositol glycan anchor biosynthesis class Q)
- PIGS (phosphatidylinositol glycan anchor biosynthesis class S)
- PIGT (phosphatidylinositol glycan anchor biosynthesis class T)
- PIGU (phosphatidylinositol glycan anchor biosynthesis class U)
- PIGV (phosphatidylinositol glycan anchor biosynthesis class V)
- PIGW (phosphatidylinositol glycan anchor biosynthesis class W)
- PIGX (phosphatidylinositol glycan anchor biosynthesis class X)
- PIGY (phosphatidylinositol glycan anchor biosynthesis class Y)
- PIGZ (phosphatidylinositol glycan anchor biosynthesis class Z (Gwada blood group))
- PLEKHA8 (pleckstrin homology domain containing A8)
- PLEKHA8P1 (pleckstrin homology domain containing A8 pseudogene 1)
